Organism: Mus musculus (genes given as human orthologs)
Source: Harmonizome dataset MPO Gene-Phenotype Associations
Set type: phenotype
Association: gene-phenotype associations from phenotyping studies of knockout mice
Measurement: association by various assays depending on phenotype

Genes (63):
HLA-DMA IL13 FCGR2A PRKDC TAP1 TPP2 SYK LILRB4 TLR4 FLT3 ERAP1 RELB CTSS TAP2 NUP98 HLA-DQA1 FCGR1A RFX5 TAPBP MAP3K8 STAT2 TIRAP MAP4K1 MARCHF1 CLEC9A
CCR6 HLA-DQB1 PSME2 CLEC4D IL4 PDCD1LG2 CD68 UNC93B1 SKAP2 TNFSF4 XCR1 IL10 STAT1 STAT6 HLA-DOA CD40LG RAG1 CSF2 CD74 CD1D WAS MAP3K14 HSP90AA1 BATF3 TNFRSF11B
CIITA LYN IFNG FCAMR IL2 CTSE SEMA4A FCER1G CTSD IGHM B2M IL6ST PSMB8

Gene list: abnormal antigen presentation
aberration in the process by which by which an antigen-presenting cell expresses antigen (peptide or lipid) on its cell surface in association with an MHC protein complex (Mammalian Phenotype Ontology, MP_0001835)
Link: http://www.informatics.jax.org/searches/Phat.cgi?id=MP:0001835
